Drugs and their targets in the Therapeutic Target Database (DSigDB)
Organism: Homo sapiens

CHEMBL57765: inhibitor of CYP26A1
Talarozole: antagonist of TACR2; inhibitor of CYP26A1; drug s of CYP26A1
Liarozole: inhibitor of CYP26A1, CYP19A1
CHEMBL381386: inhibitor of CYP2D6
CHEMBL380748: inhibitor of CYP2D6
glutethimide: inducer of CYP2D6; drug s of CYP2D6
Kinichron: inhibitor of CYP2D6
(5-phenylfuran-2-yl)methanamine: inhibitor of CYP2D6
10,11-dihydrocinchonan-9-ol: inhibitor of CYP2D6
desethyl isoquine: inhibitor of CYP2D6
Isokaempferide: inhibitor of CYP2D6
CHEMBL129134: inhibitor of CYP2D6
Cinchonan-9-ol: inhibitor of CYP2D6
CHEMBL320105: inhibitor of CYP2D6
1-Isopropylamino-3-phenoxy-propan-2-ol: inhibitor of CYP2D6
CHEMBL14112: inhibitor of CYP2D6
AGN-PC-04S2ZV: inhibitor of CYP2D6
Go-Y022: inhibitor of CYP2D6
CHEMBL178711: inhibitor of CYP2D6
AGN-PC-04S2ZT: inhibitor of CYP2D6
AGN-PC-0BFTEH: inhibitor of CYP2D6
CHEMBL203446: inhibitor of CYP2D6
Prodipine: inhibitor of CYP2D6
(5-(PYRIDIN-3-YL)FURAN-2-YL)METHANAMINE: inhibitor of CYP2D6
GNF-Pf-2094: inhibitor of CYP2D6
4-Methylaminomethyl-7-methoxycoumarin: inhibitor of CYP2D6
AGN-PC-0BFKWQ: inhibitor of CYP2D6
MEDIORESINOL: inhibitor of CYP3A4
CHEMBL558873: inhibitor of CYP3A4
Go-Y026: inhibitor of CYP3A4
Bergaptol: inhibitor of CYP3A4
Pyridine, 3-[5-[(methylthio)methyl]-2-furanyl]-: inhibitor of CYP3A4
CHEMBL482034: inhibitor of CYP3A4
NSC666766: inhibitor of CYP3A4
1-[2-(4-Methoxyphenyl)-2-[3-(4-methoxyphenyl)propoxy]ethyl]imidazole: inhibitor of CYP3A4
Hinokinin: inhibitor of CYP3A4
(-)-yatein: inhibitor of CYP3A4
(-)-dihydroclusin: inhibitor of CYP3A4
1,2-Diacetoxylycorine: inhibitor of CYP3A4
CHEMBL469917: inhibitor of CYP3A4
